increased deadenylation-independent decapping of nuclear-transcribed mRNA
Schizosaccharomyces pombe, PomBase single-locus phenotype annotations

A cellular process phenotype observed in the vegetative growth phase of the life cycle in which the occurrence of deadenylation-independent decapping of nuclear-transcribed mRNA is increased. All RNA decapping may be increased, or one or more specific RNA molecules may be selectively affected.

Identifier: FYPO:0002040
Synonyms: increased deadenylation-independent decapping of nuclear-transcribed mRNA during vegetative growth
Parent terms: is a abnormal deadenylation-independent decapping of nuclear-transcribed mRNA

Genes whose perturbation gives this phenotype (1):
- pdc1 (protein pdc1): pdc1+ (wild_type, Overexpression, quantitative PCR) PMID:23319050
